# HMG20A (high mobility group 20A) (part 1 of 2)

Organism: Homo sapiens
Source: GTRD 20.06
Method: at least one ChIP-seq meta-cluster of the factor in the promoter, -1000 to +100 bp from the transcription start site

Bound genes (5615):
CDT1, SATB2, CABLES2, ENSG00000225760, ATP8A1, STIL, BMS1P1, ITPR2, RPL34P29, SLC38A6, HERC6, GAS2, NOL3, FOXQ1, RIPOR2, PIPOX, LINC03143, ENSG00000250651, CLPTM1L, ENSG00000250900, EPHB4, NCSTN, CYP51A1-AS1, UQCC3, PAFAH2,
Z93241.1, AL158817.1, CROCCP4, PROZ, ATF7IP, FPGT-TNNI3K, RNVU1-28, DUSP16, RGS3, IGSF23, ENSG00000260173, DTNB, FAM186A, NCOA2, GATA6-AS1, TRPC1, SORBS1, RPL19, SMG7, CNOT6, AC137590.2, CAPG, WDR45B, AP3B1, RAB3IL1,
CD38, AC012213.4, SOCS3, ENSG00000281162, RBM7, ACSL6-AS1, DECR2, RPUSD4, MCL1, ZNF205, CLEC7A, ZCCHC7, NOL8, ATF7-NPFF, WWP1-AS1, GCH1, ELOA, ATP5MC3, ANKHD1, PLOD2, EPCIP-AS1, KDM4B, ENSG00000273596, VEGFD, HRGP1,
MAP1LC3B, CTNNB1, C19orf73, ZNF783, TOR3A, MIR5694, RNASEK, EPRS1, PM20D2, ESRP2, ITIH2, TBC1D4, SLC18B1, TAS1R1, CCDC177, RPL32P22, AP000769.2, ENSG00000271430, MALT1, A2M, EFNA3, FCGRT, HSH2D, WWTR1, SLC24A1,
CENPS-CORT, MYOM3, FOXA2, DBP, H4C2, ZNF451, DMAC2L, PUDP, RNU4-2, PYROXD2, BZW2, LINC02029, UBXN1, LINC02880, H1-4, DGAT2, ENSG00000223508, SMARCE1, SLC2A14, NEDD4L, SPINK1, MUC12-AS1, ANKRD17-DT, CBLL1, SP5,
STX16, SF3A2, MOV10, FCRL2, ELP1, ENSG00000244255, DPM1, CUX1, LOC105369908, TNFRSF10C, RNVU1-22, ENSG00000280050, OAS1, ENSG00000139323, MSTO1, HTR1A, MDH1, PHF13, ENSG00000225046, RNU6-433P, ENSG00000283201, INTS3, RNF113A, ITGB2, SYBU,
UTP18, LINC02068, AC124067.4, ENSG00000249673, CNIH3, SFPQ, PLEKHB1, FAM53B, SRI, TNFAIP8, LINC02739, NFKB2, EPDR1, DCP1A, WNT2B, Z99572.1, CYGB, AC019080.5, DPY19L4, ANKUB1, FLCN, PTPN18, RNA5SP40, ENSG00000265118, SEC62,
LMAN1, ENSG00000251015, DHPS, TTC12-DT, LOC105274304, MTARC2, ZNF518A, AC007881.2, ENSG00000227722, AC008763.1, ENSG00000254233, IGF2BP2, HIBADH, RUBCNL, TRDD3, ADGRG7, RPL15, HMGXB3, MGST2, S100PBP, TOB1, ENSG00000226242, MGME1, PARP1, KPNA7,
PSTK, CCNY, LGR5, C21orf91, PRR7, ENSG00000273272, MRPS30-DT, IRS1, HIVEP1, FANCI, PBRM1, KMT5B, AL161640.1, UBE2F-SCLY, CHN2, UTRN, TRIM26, LY6S-AS1, OR1AB1P, ENSG00000248884, TMCO4, TSSK3, OTX1, CDK16, AC110769.2,
NUDCD2, PIP4P1, EPS8L3, MTFMT, ZNF624, RNVU1-21, CD22, AC104135.1, RBFOX2, LANCL2, RHOXF1-AS1, EXOC5, INAVA, SLC7A6OS, NAT10, MIR7-3, TMEM68, FABP5P3, FAM216A, AC068888.2, AMPD3, CHST9, EXD3, LTBP1, SPART-AS1,
DUS2, ADCY9, ENSG00000279650, PSD4, MAGOH, BHLHA15, DYNC2H1, ERICH3, ENSG00000267751, MGRN1, ENSG00000263219, APOA1, AC125494.1, ENSG00000230647, FPGT, DDIT4-AS1, TACSTD2, GPR183, AXIN2, KIAA0319, CAVIN2, SCAI, CCDC110, AL139035.1, AC012511.1,
AC107884.2, SMYD5, AL139099.1, CRIPT, CITED2, POLR3G, C2CD3, CDIP1, ZNF219, CDCP2, RNF144B, RNU1-78P, ENSG00000234688, DSP, RAB11FIP3, CANX, ENSG00000279268, KCNC1, GIPC2, SCML4, EXOSC2, C2orf72, LCK, MARCHF6, AFF3,
RABIF, LINC00886, CENPE, IPO9, SNORD13, LINC00327, C19orf38, PSMA3, AC011005.4, RN7SL633P, LRBA, ENSG00000181222, GSE1, AC004817.3, CAMSAP1, ENSG00000281010, PCDH9, ZNRF3, SNORC, PLEKHM1, LTBR, PRKDC, RPL32P27, ENSG00000182621, HSP90AA1,
KCNJ11, IGF2BP3, LSM14B, RNF19A, CRK, SPRTN, RRP15, AL451085.1, ENSG00000223935, H3C10, DCLRE1B, ARMC2, NDUFV2-AS1, RBM15, ENSG00000260404, ENSG00000229922, TAF4, SLC35D1, EGLN3, PSMB9, TRIM27, FBXO21, ENSG00000234663, ZNF277, ENSG00000186301,
LOC105372165, IRF4, UCN2, TUBA3FP, MAP2K3, COL2A1, SPPL2A, AC093642.1, NRAS, ENSG00000252192, ABCB9, ITPRIPL2, H4C8, ALG3, RNF157-AS1, PTMS, ASB1, ENSG00000124593, RASGRF1, FAM107B, NDUFS4, ENSG00000279901, WDR45, DEMA1, PLXNB1,
RNU6-237P, GGT7, USP49, SLC6A12, SRSF11, OPLAH, WDR59, FERMT3, TPRG1, SCAND3-AS1, ZNF217, NOP53, ZNF84-DT, ZNF165, SMLR1, SDHA, AAGAB, LINC01780, ENSG00000198211, CLPX, B4GALT4, ENSG00000230457, PPM1N, STT3A-AS1, TMEM229B,
SHH, ODR4, RN7SL494P, AC022498.1, SLTM, RAG1, SLC39A13, LSM14A, AL050403.2, RORC, SMIM26, LINC01409, COLCA1, FAM13A, ENSG00000250061, ENSG00000228432, LRP10, DAB1, UTP6, STK40, PRKAR2A, CYP4F12, KNL1, ERI2, AL360012.1,
AL137802.2, AP1B1, ENSG00000186184, CFAP57, RAB33A, LONRF1, SSBP2, LYZ, PELATON, SLC1A5, GRB7, BCL3, ENSG00000227589, IGFBP1, Z98752.4, XRCC2, ENSG00000228265, FOXN2, TAF2, AC004069.1, ALKBH3-AS1, ENSG00000251682, AC006504.7, HEY2, POLDIP3,
ENSG00000254635, MAP1B, ENSG00000258527, CFAP126, MAP3K8, EIF2AK3, ENSG00000251526, GASK1B, RRAGC, COTL1, MIR548H2, FERMT1, HSD11B1L, TNF, NAT14, ENSG00000279748, KPNB1, GOLGA8M, AC007405.3, SFI1, CYP8B1, HMOX2, FUT6, ATG14, PWWP3A,
SCP2, TRIM47, KPNB1-DT, GUCY1A2, RSRP1, TSPOAP1-AS1, AL031665.2, ENSG00000235020, ARL8B, ARLN, CLEC16A, PDE5A, AKAP19, AL160290.1, LINC02608, NT5C3B, CARS2, CACNB3, SPOP, CYP4F3, GTF2E2, MGP, SMARCAD1, DHRS4-AS1, ENSG00000236318,
ENSG00000237879, NFKBIA, GOT2, ENSG00000255968, GLIS2-AS1, TFR2, AL031123.2, RPL7A, AL121906.1, ATF6-DT, GTF3A, UBA6-DT, MRPL15, ENSG00000213228, LRRC59, ACOT1, ARID1B, USP53, DDX25, MIR128-1, ENSG00000228293, L3MBTL1, RPL4, LOC124900476, RNVU1-3,
VCF2, AL357054.4, MEIS1, WWC1, GTF3C5, ENSG00000232104, ASPSCR1, TEX2, AKR1C3, RPS29, FABP1, BEST1, ENSG00000224032, HSPA5, ENSG00000274874, SEC14L1, MIR3945HG, RNASEH2B, ENSG00000237525, L2HGDH, SRPK1, ZNF398, KDM7A, SMARCA4, ENSG00000264488,
ASH1L, SMIM20, ENSG00000105793, AL355303.1, P4HA1, MAP4K1, ZNF491, HSPA8, AHCYL2, AL390195.1, ENSG00000283245, FNIP2, CIDEC, ENSG00000257878, FCAMR, AP2A2, RSPH3, NR2C2AP, SUGCT, ENSG00000228327, ZKSCAN2-DT, MAMDC2, RPL29, DDX39B-AS1, LOC124900322,
AL365356.4, MED13, MROCKI, CFDP1, AC011815.1, PECAM1, ANGEL1, ARMCX5-GPRASP2, CWC27, EIF4ENIF1, INTS14, G6PC3, DDX39B, HCG15, EHMT1, TBC1D9, NAGLU, GTF3C3, AP000757.2, ENSG00000225506, MIR6081, PPP1R26, TMEM277P, MMP20, AOC4P,
CMBL, ZDHHC18, MOCS2-DT, LOC100288637, SORBS3, WASHC2C, ZDHHC5, MIR7973-2, AKR1B15, AL161938.1, NLE1, ANKRD13C, SNORD121B, DSTYK, LINC02898, RSRC1, PLBD2, NMT2, ENSG00000258620, KLHL21, BPNT2, KLF10, CSTF1, NODAL, UBE3D,
CYP4V2, PSMC3P1, DHRS7, DVL2, PUS1, LINC02987, SLC2A5, BX284668.6, GABARAPL1, GPR6, AP3S2, EVI5, DNER, PRMT5-DT, ATP7B, LNCATV, SLC25A15, PPME1, TRIM74, ENSG00000275693, ENSG00000255236, RNU6-1154P, SARDH, TRAM2-AS1, CUL3,
GANC, HIVEP3, SNORD48, RDH10-AS1, WASH2P, VTA1, MIR1289-1, PCSK9, TAF5L, HCG27, PPP4R1, ERAP1, SASH1, UTP3, ATG12, RPL12, UBQLN1, SYT1, ENSG00000266929, PLEKHA6, SERPINB8, LOC101927687, CCAR2, DNAJC3-DT, PLA2G6,
AC019197.1, NR3C1, NAA16, RAB3D, FRG1, ENSG00000255992, CSNK1E, AL136164.4, CDK5RAP2, RPL35AP17, UQCRQ, DNASE2, SENP8, ZER1, ENSG00000283162, ENSG00000264187, CFAP69, C1orf52, SNX8, AL078612.1, SPATA1, ABCB1, IER5L, TEX15, LIG4,
MPP1, NEU1, LINC02352, HEXIM2, COMMD1, UAP1, VPS18, TATDN3, SERPINE1, CIDECP1, SEC23A-AS1, FHL1P1, FES, SLC11A1, MANBAL, EIF3F, SEC31A, FOS, NSD3, DYRK4, FNBP4, ENSG00000004866, PCGF5, C15orf40, LINC00242,
STEAP2, OSMR, ENSG00000278952, SLCO2B1, FAM120B, MZT2B, DAPK1, ARPC4-TTLL3, TMEM169, ACSS2, TRAPPC14, AC123595.2, ENSG00000277072, ENSG00000253330, PLPPR1, ZNF608, DTD2, EVA1A-AS, ENSG00000279859, ENSG00000279587, DGAT2-DT, POLR3H, YARS1, SEC22A, RSPO2,
FGG, TRIM40, DCHS2, AZIN1, ENSG00000261886, DNAJC12, RALY, PDLIM2, SSTR5-AS1, CYP7A1, RCN1, ENSG00000236347, BTN3A3, TTC3, CALHM4, PRRT3-AS1, HECA, H1-2, MOSPD2, SPX, MAPK6-DT, ANKRD34C-AS1, WDR70, AC244453.2, FAM86B3P,
H3-3B, AL645608.8, CPNE3, AC022336.2, DNAJC11, ELMO2P1, AC008608.2, ENSG00000276784, ENSG00000280362, XRCC4, GOLGA1, QDPR, AL592402.1, ARHGEF12, HNRNPU, ENSG00000253819, CCDC137, ENSG00000105889, ATF7, FN1, TUBA1A, RNY1, AC007250.1, RORA, KANSL1L,
PRKCH, TMTC3, MYO10, HHATL, MECR, EHD2, ENSG00000255432, ZNF321P, PARGP1, TP53INP2, ARL4A, GPC6, ODAM, PARP2, SPRED2, RHOG, ADRM1, CFAP410, CRBN, ABHD14B, METTL15, PIAS1, ENSG00000236751, AC068025.1, MED23,
NRP1, AC083900.1, ENSG00000282804, TEN1-CDK3, HJV, RPL21P43, ENSG00000245281, SLC12A6, LIMA1, CSNK1D, ENO2, LINC02259, OR8B6P, SP3, PLEC, LRP4-AS1, SRGAP1, GFI1B, STAT3, RAB37, CDK5RAP1, COQ6, POLR1A, REEP6, ENSG00000164616,
SERP1, ZNF644, GADD45A, NIPSNAP2, EXOC8, PRAG1, ENSG00000233937, HISLA, EDEM3, ENSG00000229167, EML2, ENSG00000242136, PROSER2-AS1, BLTP3B-DT, ENSG00000266202, UBFD1, Z82244.2, RNF130, PVR, RFESD, DAP-DT, ENSG00000283528, AHR, NR6A1, CRELD2,
HNRNPUL1, WDR11, ENSG00000265758, TRAF7, RPA3, ENSG00000225880, TSPAN17, RAD9A, ZNF786, PRRT1B, NOCT, H2BC5, HSPH1, LDHA, NSFL1C, FBXW7, ENSG00000261645, RNU11, IL6R-AS1, LILRB1, MAPK13, PDZD7, LUC7L, MYO7A, LPP,
CNPY4, LOC124900291, ZNF775, MAP7D1, ZSWIM7, TENT4A, LOC100505774, POU2AF1, KIF21A, TMEM186, UBA1, PFKFB1, ASAP1, TPGS2, ANTKMT, ENO1, MND1, NCBP2AS2, MARCKS, TNFAIP2, ENSG00000263627, LIPE, BICDL1, PKIA, ENSG00000230530,
APOH, AC005537.1, DPP6, TEAD1, AC009087.1, CCDC82, RNU4-1, TRIM67, IDH1, LPGAT1-AS1, LINC01124, IFT74-AS1, ENPP3, AC026202.3, PNRC2, LRRC41, SEC23A, ENSG00000272657, ATF3, ZNF764, SH2D6, CFL1, SERTAD2, ADAMTS7P4, MSANTD2-AS1,
MTTP, DCUN1D3, HYAL4, SDHAP1, HES1, ENSG00000263748, ENSG00000280440, MED22, CEP112, KRT23, TMEM223, CCM2, MIR5708, ENSG00000277108, RPLP2P4, ACTR3C, IGF2R, CACNA1C-IT2, DUSP2, PQBP1, AAMDC, BRCA1, USF2, CALM1, MIR4637,
PDE4D, MIR1250, CHIAP2, CASTOR3P, CHAMP1, IGFBP3, PUS10, SPATA17, CHST15, DAG1, SLC35A3, SOX6, LINC00112, ENSG00000245552, KDM2A, AC124276.1, TBC1D5, SEPTIN12, MIR9-3HG, ZNF319, FBLL1, LINC00853, ENSG00000253669, FUT5, ARHGAP4,
EIF2D, STUM, DEAF1, CEP290, TPM1, LPCAT3, AC084871.1, SMARCD2, SHPRH, NANOS2, JMJD1C, AC092941.2, ENSG00000251026, LOC124904242, ENSG00000267340, ENSG00000283590, CEP63, AL355310.3, KRT7, AC108134.2, IKZF4, ENSG00000272916, MAPK14, RHOT2, HGD,
AC010336.1, RPL23AP82, LRRC37A5P, PTP4A2, LOC100128362, RALGAPA1, CNIH1, DHX32, SLC38A2, ARHGAP21, DTX4, UGCG, COG4, LINC01775, ORMDL3, ZNF697, PAIP2, PSMD14-DT, ARPC5L, RN7SL172P, LGALS8-AS1, CLK4, CALR3, STK10, LINC01293,
RMDN1, TUBGCP5, GALM, AKR1C1, AC008440.3, LMCD1, TNFRSF14, VSIG10, NBAS, TPT1, HSPA13, YWHAEP7, PXN, INTS1, CHORDC1, IL7, CCDC102B, CFAP69P1, LINC00254, KBTBD2, ENSG00000234282, TCFL5, ENSG00000267858, HSD52, LOC105377329,
POMK, SMAD7, RPL7P50, RAB26, VAMP8, TNFRSF1A, NKAPP1, SLC44A1, USPL1, CROCCP2, ST7-OT4, SH2D5, SDHAP2, DNAJC2, PDHB, EIF2AK3-DT, ANAPC16, CGGBP1, RPL13A, RUSF1-DT, SENP6, EXOC4, ABL1, RFX8, RBM28,
POLG, PKNOX1, MAL2, CCN5, RUNDC1, ENSG00000230555, CHEK1, CCDC13-AS1, SHMT2, KNG1, MIX23, ENSG00000264630, RPS3A, CASP4, FBXO22, SRRM3, CDON, TRAPPC4, CCN2, COMMD2, FKBP3, UPP2, LINC00467, GPR141, PAQR7,
SLC22A4, CCT7P2, ENSG00000273299, EED, TGOLN2, ENSG00000271049, DSCAML1, GRAMD1A, TUBB2A, HPS6, SLC8A2, ENSG00000251680, C3, ENSG00000272741, GSTCD, RNF19B, NRAD1, TPM4, ENSG00000198454, PIK3R3, METTL5, HIBCH, AGT, RCOR1, SLC45A4,
AFG2B, SEC16A, OTULIN-DT, ENSG00000279591, TOGARAM1, CLASP1, ENSG00000223605, FBXO6, LURAP1L-AS1, RNF103-CHMP3, SCN4A, EPM2A, SLX4, MBD5, AIMP2, ERCC1, TPK1, AP000462.1, ENSG00000247228, NDUFB6, AL355497.2, TNFSF10, AC008592.2, ENSG00000215154, ZFHX3,
AL359710.1, LARP1, COL6A4P1, ANKRD27, ALOX12P2, POLR2L, CPE, SLC9A1, EXOC3L4, AC093010.2, EPHA2, TNFAIP3, SLC34A1, CELSR1, LNPEP, FLOT1, BRI3BP, TGM5, ACTG1, ENSG00000227634, CENPP, RNU5B-4P, CGRRF1, PABIR1, SLC6A6,
EFCAB12, ECH1, SCAF11, TRPV2, RAB1A, LOC102723834, DCAF11, ITGA2B, ENSG00000237655, ZNF581, STAR, CPVL, AL008718.2, DNAH11, RRAGC-DT, RAB11B, AL589990.1, ABR, TJP3, MIR4435-2HG, DGKG, TOMM22, ENSG00000278050, ZCCHC2, RNU6-813P,
CNOT4, ENSG00000218363, NCBP2-AS1, ENSG00000279613, ENSG00000232546, AC110792.2, RHOH, JMY, STXBP3, THRAP3, MRPS24, LINC02251, AL357314.1, FTSJ1, ABTB3, ENSG00000260914, DGKD, SNHG29, GRAMD1C, INSR, ATG10, MAP3K13, ZNF394, FAM133B, GNAI1,
TAF15, AC010205.1, ZNF343, EIF4E2, ZBTB5, SYT7, KEAP1, LCAT, AC099524.1, NAT8, HIF1A, DNAJB1, LOC101927993, SLC38A9, PRKD2, FAAP20, RNU6-821P, COX7CP3, SZT2, EIF4E, RNF103, FXN, ENSG00000176654, FASTKD2, CDCA7,
NR1I3, CFAP74, OLMALINC, MCTP1, CAP2, NSMCE4A, AL513211.1, LARP4, LSP1, ENSG00000215483, SCG3, SEC24A, ABT1, PHF23, COMT, MELK, MBTD1, SULT1A2, SCUBE1, ARHGAP24, ENSG00000244167, C12orf76, PTPRM, RASAL2, AC034102.3,
AK7, ITFG2, TRIP10, RAB11A, FAM47E, AK6, TBC1D16, IFT46, LINC00845, ACSF3, EIF5A2, GDPGP1, AC073655.1, FBXO25, PPP3R1, NME1-NME2, SLC17A2, DLG5, AC084781.2, METAP1D, ANG, ENSG00000268870, GPR84, CFB, ARRB1,
TMEM63A, RPS25, ENSG00000247844, NBPF3, MMD, STN1, PALM3, MCM4, PHF8, ENSG00000257135, ETV6, MRPL46, CA8, ELK3, ABCC2, ENSG00000254842, AC008507.2, SLC51A, GATA6, DENND5B-AS1, FBXO34-AS1, SUN3, ZNF782, SLC22A11, GRM2,
ENSG00000215878, LIPH, ERBB2, MYO1B-AS1, ENSG00000280155, ENSG00000242198, ENSG00000254554, NLN, ENSG00000257390, MRPS27, CEACAM1, DLL1, AF124730.1, RPL35, IGLVI-70, ACSS1, ASPHD1, IFT54, FAS, TJP1, LMBR1, C1RL, ZBTB9, UGGT1, ARRDC3,
GDF5, AC027277.2, LPAR6, UBE2E3, CDKL3, RPL23AP85, MCF2L, ARHGEF17-AS1, CRYZL2P-SEC16B, PAXIP1, YEATS2, KCTD18, SOWAHA, Z97205.2, NBR2, PMVK, VASN, ENSG00000259424, ENSG00000176933, ATP2A2, TRNP1, PRCP, SLC51B, KIF5B, LINC02323,
MIR142HG, EIF2S3, PKD1L2, SKOR1-AS1, ENSG00000225928, AQP7, MYEOV, LOC105377261, KLF13, NSMCE2, PNN, TBC1D19, SHFL, TM4SF1-AS1, ENSG00000277752, EXOC7, RAB17, HNRNPA1, ENSG00000247317, LOC102724877, NPPB, AC128709.3, CD209, JAG1, KMT2C,
ELK4, LOC105370777, RPL4P6, CHD9NB, NOL7, CHRM4, UBE4B, LINC01506, SNRNP27, TRIO, MAPKAPK3, LRRC71, NDUFC2, ADNP, COQ8A, ARB2A, THUMPD3-AS1, EYS, CABLES1, PPP5D1P, FSIP1, GPR160, MST1L, GTF3C1, METAP1,
ENSG00000120709, HAO2, SLC4A8, CNTNAP2, PLSCR4, DDX17, RCAN3, CDC42SE2, RPL39, PTOV1, BCL9L, CAPN2, PARN, RPSAP31, ENSG00000236514, DNMT1, ANKRD36B, CARD19, GOLM2, NKD1, POU6F2-AS1, KIAA1217, CDIPTOSP, RASSF4, SYCE3,
AIG1, LRCH4, TMEM260, JDP2, RAD23A, SS18L1, EXT1, CTSH, VIL1, FAM43A, CMC1, BX323046.1, SP140L, ABCD3, NHEJ1, ZNF425, MITD1, RAB18, MKLN1, MED15, NFYC, TRAIP, MDM2, ENSG00000274154, UBE2A,
MAOA, NUF2, AGK-DT, LOC124904613, ENSG00000235494, ENSG00000213061, FANK1, CCDC57, VTRNA1-3, HIRA, LINC01270, AP005137.2, MRPS6, TTLL4, GEMIN6, TMEM140, LINC-PINT, DLX1, C4orf36, ENSG00000242154, AC002064.2, MAFB, RAMP1, DIO1, TADA3,
KRT7-AS, SMAD3-AS1, RAB43, CLN8, MED26, RGN, LOC100506235, PATL2, AC079305.1, ENSG00000279446, PDE8A, ARL14EP, SMAD1, ROCK2, ZNF821, SENP7, HAUS8, SS18, CARD10, SERAC1, SLCO4A1-AS1, DGCR8, LAMP1, TMLHE, ACSM1,
SRP72P2, GADD45B, EMC6, H1-10, PTPRA, LINC02139, PON1, SLC25A36, CACNG2, RNU5D-1, PTRHD1, SLC35B3, ZBTB18, ACSL6, ENSG00000253320, ENSG00000282278, ETFA, SPATA20, C6orf62, UNC13A, TOB2, IKBKG, CST3, LUZP1, PLCH1,
SCAPER, TBX15, NMT1, IKBKB-DT, TMEM212, SREBF2, CASKIN2, TRIB3, MBNL1, PCK1, ANGPTL1, AL359182.1, HTD2, AMOTL2, OLR1, LOC124904072, PPM1H, SEC14L6, ENSG00000262583, CDCA7L, MIR5696, MYO18A, H4C11, MAG, HSPA1B,
DOT1L, ENSG00000266501, STIM2-AS1, RBM18, EMD, AC137630.3, AL451137.2, A1BG, TECPR2, TBC1D2, ENSG00000217801, POLR1B, FAM161B, DPP9, RTKN2, SLC8B1, ADH6, SYT8, ARAP2-AS1, LINC01258, ENSG00000259953, SOWAHC, ROBO3, HOXD1, LINC02275,
PCNX3, ARHGEF1, MADD, FUS, NES, PKM, QSER1, GEN1, RPL28, UBA52, ZNF143-AS1, SYVN1, C3orf38, SNORD104, TMEM267, ENSG00000227573, LOC124900380, VWCE, GHRL, OR7E14P, NSMCE1-DT, PRXL2A, BCCIP, NFIB, B4GALT6,
ENSG00000237945, FRAT2, PIM3, PYURF, PCGF2, PIF1, OR2F1, MIR4522, DELE1, ENSG00000279692, AC137834.2, LOC107984851, CASP8, ABCA3, ELP3, FBXW8, ARL6IP6, LEAP2, SERPINB1, ALG8, TRPC6P5, URGCP, ENSG00000269755, HAUS1, CRIM1-DT,
IMPDH2, ENSG00000279407, GNAL, IRAG2, EPS8L2, SUCLG2, AHNAK, ZFP36L2, TACR1-AS1, CLDN6, CSPP1, HNRNPF, RCL1, ARMH1, TBCEL, GPR19, PRDM10, ALG5, MKRN2OS, CHMP1B, ENSG00000255513, ETV5, CYREN, LINC03011, ENSG00000232202,
NSMCE1, PAM16, AC027601.3, LOC388282, LITAFD, H3C4, STMN3, DHFR2, MAGOH-DT, TINAGL1, AC111182.1, ACSL5, DUSP9, CRYGC, ZNF148, CNR1, CNOT10, FRMD6-AS1, HBZP1, COPG1, PPP6R3, MASP1, MPZL1, R3HDM2, ADGRA3,
DGKA, DNAJB4, SERPIND1, SLC17A1, FN3K, SLC28A1, KLHL17, ZBTB14, TMEM123, CINP, ENSG00000268744, PRPF40A, RRAS, ZNHIT1, NCAPG2, ENSG00000237166, GAPDH, LINC01101, DOP1B, ZIM2, SLC25A12, GRK3, ZNF397, CHILL1, GASK1B-AS1,
TOMM40L, ENSG00000228750, ING1, HDAC2, ENSG00000253882, TTI2, APOF, TUBA1B, VILL, MIR194-2HG, AC005154.4, GLYATL1, CLTB, RBX1, DUSP4, RAP2A, GLIS2, SFXN3, DIP2A, GUSBP1, PPP2R5B, SNORA13, LOC124900406, H2AZ1, IGHV3-63,
AC024267.6, RN7SL346P, RNU6-1025P, CCDC88B, PYGO1, FAXC, PCCB, AC008738.6, FTL, MIGA1, NRSN2, DOHH, ENSG00000188002, FANCA, ACTR8, CSKMT, MAP3K11, ENSG00000271335, PDGFB, WDR11-DT, LINC03100, ACY1, MIR3180-4, CIMIP2B, ODAD1,
BFSP1, ALKBH3, PGP, ENSG00000253257, MAPK8IP2, ATP6V1F, NEK4, F12, AC016831.1, PLIN2, ALAS1, TMX4, MXRA7, KLHDC10, RAN, NEURL3, ENSG00000259003, NDST2, SARAF, C5orf34, FBXL4, FGFR4, ENSG00000255663, ATG101, SLC22A9,
ARPC5, TSPAN8, KCNQ1OT1, NBPF12, RFX4, HECW2, IRF2BPL, SAMD4B, ADGRB3, ANXA4, CLIC4, ANO6, LINC02446, HSD17B4, ADRA2C, PTCD2, RNY4P10, SLC67A2, ENSG00000258017, P4HA3, WDHD1, RNU6-992P, RNVU1-4, HELB, CCT3,
C2CD5, NME1, WNK4, RPS6KA3, PATL1, SNORA57, EPB41L4B, OTUD4, ZNF600, ASIC1, MIR5194, ANKRD36, TNIP2, TMEM14B, MIR549A, SORL1-AS1, USF1, GRINA, EXOSC3, EPHB3, ENSG00000260375, RPL23AP42, SERPINB2, MEX3D, TRAF3IP3,
PDE4D-AS1, NCKAP5L, MEST, LRRC28, FARP1, CP, PC, LINC02243, LCORL, MATR3, ENSG00000254979, PCNX4, PLEKHM1P1, PLGLB2, LINC00240, FRAT1, FAM110A, ENSG00000255104, ENSG00000266575, ENSG00000228782, ENC1, ENSG00000274259, ZBTB3, EFTUD2, BCL7C,
FCRL4, ARPP19, PAICS, MCM8-AS1, LOC124902629, ZBTB20-AS4, ZNF23, FH, GLRA1, ZFHX2, GRIPAP1, LRIG3, PRPSAP1, CSDE1, NDRG2, CIB1, ENSG00000258539, TCF7, MRPL58, TLCD2, CFAP221, ETNK1-DT, FBXO24, NABP1, PDXDC2P,
MYO18B, ENSG00000267002, RNU6-490P, ABHD16A, HEMK2, ZNF778-DT, BPNT1, MIA2, GAMT, ENSG00000224467, ATP11A, FBXO4, PPIB, ENSG00000275395, ITGB5, BBOX1, POFUT3, ENSG00000258887, TBL3, AL355076.2, ENSG00000236008, POMZP3, LOC124909425, ZNF503, AVPI1,
LINC02090, ENSG00000273171, ENSG00000249372, NDUFAB1, SLC2A4, PDE4C, GTF2IRD1P1, PHF20, ENSG00000220804, SUGP1, ZNF827, SPON2, GPR61, NDFIP2, BFAR, FSCN1, EEF1A1, STX3, ELMOD3, ANXA2R-AS1, VMA12, SH3BP2, ASF1A, CHP1, ITPKA,
VLDLR, RN7SKP193, ENSG00000279322, ENSG00000234997, ZNF280D, LDLR, ASCC2, API5, CCDC159, FAM20C, CCDC124, ENSG00000249661, IRF9, CCNL1, MIR4796, LINC00216, LASP1, KCNH6, BAZ2A, HECTD1, ZBTB38, SERGEF, APOC3, UBA6, AC127024.3,
DLG4, MNAT1, AL583839.1, ENSG00000262879, IQGAP2, CLASRP, TMEM121, PPIAP68, FAM135B, TMEM41A, CREBRF, LINC02166, VIP, TMEM18, FCGR2A, CALD1, CSTF2T, AL160291.1, PPM1L, RELL1, TCF12, BRI3, ENSG00000257252, SPACA5, BOD1L1,
MARCHF8, URB2, PSME2P3, PGF, ENSG00000257839, VPS25, USP42, FANCD2, RNF43, MAP2K7, LYRM1, CARD8, PIGQ, SEPTIN7P1, AC013762.1, MDN1, ZCCHC4, CTBS, AHSG, NCBP2, CCDC69, C6, LINC02532, RPS11, SNORD3J,
ENSG00000283635, ALG1L1P, CCDC6, RIBC1, LRRC58, OBSL1, YY1AP1, H1-3, GPR39, NUAK2, PSEN1, AC004233.2, SVOP, LINC01275, IL40, ZBTB35, NID1, EXOSC8P1, ZNF778, HUS1, PYROXD1, AC125613.1, DDHD2, LOC124902860, MTSS2,
AC254633.1, SNX1, FAM156A, AL732314.6, PGAP1, MED8, ENSG00000245904, CLGN, AKR1C4, TMEM45B, ZNRF3-AS1, ELL, ISCA2, ENSG00000225806, APC, CDKN1B, DMTF1, USP15, RNU6-678P, RBM15B, NFATC2, TPM3, LINC00479, SH3PXD2B, ARHGEF2-AS1,
HSD17B3-AS1, LOC105375070, AL020996.1, MIR4795, ENSG00000235944, ERGIC2, FAM193A, ENSG00000228616, ENSG00000270069, KDM5B, SVBP, PRDM10-DT, GUSBP2, ENSG00000250247, NRDE2, RNVU1-27, CCND3, ENSG00000251675, HNRNPLL, PNPLA2, ENSG00000234690, C8orf33, U91324.1, AC067750.1, MIR618,
MIR3929, ENSG00000267166, CDC25C, LINC00662, ITGB1, AL359915.1, AC138393.3, BBS12, PSMA2, TTC39C, PSMC2, TMEM205, TRAJ11, VGLL4, AC087752.3, VTRNA1-2, KAT5, TYMP, TGFBI, GNB2, MT2A, MIPEPP3, MLST8, RNPEPL1, GALNT2,
TAF3, GSR, FAM227A, CATSPERB, ENSG00000261574, TMEM44, PHF10, AP5M1, BAALC, COPS7B, MOV10L1, AL512625.2, PDCD1, FMC1, MIR320A, RXYLT1, AC020931.1, LINC00680, AC078850.2, NUS1, ATXN7L3, ZNF621, GAS5, MEF2C, SNX13,
TSPAN4, RABL2B, CAMK2N1, C4BPB, FBXL3, EEPD1, ZNF772, LOC124906194, ESPN, ADAM10, NDUFV2, CCL3, LRRC27, LOC101927413, SEPTIN8, AC027801.1, ADD3, ENSG00000251164, MIDEAS, BRWD3, MAP3K21, ENSG00000259349, AGL, DMTN, CYB5R4,
ENSG00000279601, ENSG00000260430, SMIM30, ENSG00000259984, LOC107987014, COX7A2L, ENSG00000272273, COPZ1, LINC02569, PERP, MBD6, SIL1, NR1D2, MRPL44, MLLT3, VSNL1, NOD2, STRN, SCARA3, RNU5A-1, CLDN14-AS1, LRSAM1, ACYP2, SLC25A10, LRRK1,
ABHD12, SH3GLB1, ENSG00000219163, STT3A, ENSG00000260498, SMURF1, RAB14, ARAP3, TLK2, TMBIM1, WDR91, AC009522.1, CLK3, TMEM101, GSTM4, ARSH, ENSG00000177738, TNFSF14, DIXDC1, DDX11-AS1, NCOA4, MIR3142HG, MTFP1, HPR, ZNF76,
HDAC5, AL031432.3, TEX9, PTDSS1, EFNA5, MYL12-AS1, TMEM203, ARMC5, SOCS6, RNU6-287P, ARSF, ACACB, LDLRAD4, RNF149, PCSK1, SLC9A5, ADAT2, AC010333.3, LOC105369306, C2, KRT8, CKAP5, SLC20A1, HNRNPDL, CSNK2A1,
ZMPSTE24, ATP13A3, RPS3, ALDOA, BRD2, TIA1, DNASE1, ENSG00000225173, AC104461.1, FZD3, AP001880.2, PEX39, EEF1A1P45, DAAM1, BRMS1L, ANKRD13A, SMURF2, CNBD2, AGXT, SFRP4, SRSF5, CZIB-DT, AC113146.1, LOC101928565, MRPS26,
BCAR3, ENTPD4, ENSG00000255198, ENSG00000250264, AEBP2, PAH, LINC01227, CFI, CBX2, SEPTIN2, AC023906.3, BCKDK, COMMD4, RPPH1, RAB42, ENSG00000268186, ENSG00000280426, SFXN5, CXCL2, FTH1, OTULIN, ENSG00000258623, DDX1, RNU6-745P, SLC60A2,
GSX1, BRD4, ENSG00000230300, ENSG00000267001, SIRAL1, PRODH2, MATCAP2, HCP5, PDCD2, ENSG00000224505, ZBTB4, AC092944.1, PACSIN2, TTC1, AC096920.1, AC015802.5, MIR7973-1, ARHGEF2, AC013546.1, KAZALD1-DT, ENSG00000275161, LINC01909, ENSG00000267239, SEZ6L2, AL023806.1,
GPR146, MSANTD3, RAB28, F13B, LSAMP, TEX264, GYG1, ENSG00000237092, PHLDB2, ACE2, HDAC7, DCUN1D4, C12orf57, NOMO2, E2F6, MINPP1, PKD1P6, AL133410.1, ENSG00000279422, IGF1R, EDEM1, LINC01843, RCHY1, GPRC5D-AS1, ENSG00000225885,
SERPINB9, LOC124900414, ALG12, CLUL1, SH3BP4, ADPRS, ATP2B4, WDR25, SIRT1, OVGP1, ZNF653, ZNF514, PTGR2, RPL10, DDIT4, TRAK1, PRDM2, ATP5F1E, EEIG1, ENSG00000214999, RNU6-615P, ID2, GPX2, SMIM12, VHL,
MTHFD1L, MRRF, MAML3, PIGL, MYLIP, CTDSP2, AC064801.1, DNAAF8, TIPARP, JPX, NCMAP, ENSG00000229143, BET1, NSMAF, ANAPC13, TDP1, ODC1, KLHL28, AC004233.1, AC007780.1, KATNBL1, AC009133.4, SCARB2, ABCA5, XXYLT1,
PGK1, RNF6, WASF2, LHFPL4, MAF, UBE2Q2P7, ANKEF1, NDEL1, AKAP2, SPATA4, ADAP1, ITFG2-AS1, NT5E, ENSG00000267750, RNU6-323P, C2orf42, SMPD1, CFLAR, RBM12B, ZNF248, TAP2, JUNB, MIR300, TRIM38, GNG4,
ENSG00000281311, LRMDA, RN7SL3, BCL2L12, GCA, PFAS, DCBLD2, TOB1-AS1, ENSG00000231196, AC013565.3, LRRIQ3, ALG14, COL4A3, RPS7, MSI2, ENSG00000206828, PRTG, EMC1, KDM8, ARRDC2, FAM227B, RNFT2, ZNF843, LOC101927708, CAST,
AL132711.1, POU2AF3, ENSG00000227236, EFL1, NOM1, NPDC1, ENSG00000279362, AKT2, SLC16A5, HNF4G, AC026803.2, AMBP, ABHD5, PTK7, LRRC40, ENSG00000156273, MEIOB, GCNT3, ENSG00000271888, ENSG00000263934, RCBTB2, C11orf97, UBE2Q2P1, GSTA4, MCM9,
MIR6509, ENSG00000279491, ENSG00000213904, AL365295.1, INO80B-WBP1, STK11IP, F5, LINC02747, LIMS1, PSMF1, GCC2-AS1, LOC101929698, CCNC, NOS3, AC099343.2, MRPL39, PHIP, ENSG00000280357, ENSG00000248050, CYP4F8, DNM3, MAOB, XRCC5, GPR199P, RNU6-880P,
ENSG00000213204, PIK3R2, IPO11, AC010424.3, RNF111, RNU12, AL450468.2, DRAM2, CCDC127, SNRPE, PPP1R9A, FANCB, BCDIN3D-AS1, CYP2U1-AS1, TMEM217, LINC00862, CLDN12, VRK2, MALAT1, PRPF18, SPSB3, CBX5, RNVU1-6, SLC7A11, ABHD3,
NAGK, BCDIN3D, ENSG00000253390, ENSG00000261439, HDAC1, ENSG00000279852, PCBP1-AS1, AC124944.1, DSP-AS1, VTRNA1-1, SSB, ENSG00000274922, ZNHIT3, AC005786.2, DPH5, LOC127814295, MRPL32, AC022146.2, AC005920.4, RAB17-DT, KRABD3, MIR4421, RUNDC3B, ABCA9-AS1, ZNF69,
SLC38A11, MOGAT3, ENSG00000264404, MLX, DMKN, FAM47E-STBD1, RPL27, C1S, AMACR, HYAL1, CDV3, ENSG00000230201, RARS2, LINC02363, TBC1D31, LMO7, MICB, PDIK1L, LOC124905134, ENSG00000278400, AC015967.1, ENSG00000254363, AC026401.1, HCG20, MAU2,
CDC45, CYBA, HERC3, CDC42EP1, ETV4, AC073508.3, ENSG00000196295, HEBP2, SH3PXD2A, AC007731.3, ENSG00000258186, PPP1R3E, PDCD4, PKD1P2, DOCK8, VDAC1, OSGIN1, ENSG00000264538, CCT6P1, MIR759, IL32, CDPF1, SBNO2, TBC1D12, SMG6,
AL359711.2, RTKN, GJB1, ENSG00000273654, MAP4K4, KCTD5, AC025031.4, SNX24, ENSG00000237888, SLC23A2, ZNRF1, LOC124904795, ENTPD8, PARAIL, GDF9, FBN3, ENSG00000279886, WWP2, AGPAT3, ENSG00000279048, POR, ELMO1, ANXA10, TANK, IL4R,
ENSG00000176912, LINC00880, CPLX2, NCOA7, ENSG00000275944, ITGA9, NFKBIZ, FIP1L1, AGMO, CUL2, AP3S1, NCF2, EIF3G, CTSD, DNAJC1, AL158832.1, BAIAP2, NQO1, SF3B6, HLA-DMB, MIR4645, MED24, XPR1, NDE1, AC022509.4,
LINC01013, SLC41A3, ENSG00000279789, NF1, SNORA24, RN7SKP130, SUGT1P1, BHLHE40, NPHS1, HAVCR1, ENSG00000230570, PPFIA3, AC245052.1, WSB1, ZNF689, LOC101929566, TEX12, AC005703.1, TF, ANKAR, SIGMAR1, LYPLA2, PLXND1, DNAJA3, IGFLR1,
CHD6, SLC49A4, PLEKHG1, ZNF184, PDE6D, SEZ6, CFAP99, ATN1, BCAM, MRPS31, ENSG00000249740, ENSG00000166848, LSG1, SNX31, NECAB3, ENSG00000228903, ENSG00000261553, PARP14, MEF2C-AS1, SLC25A13, MIR4801, ENSG00000248740, SH2D4A, GMPS, NOP56,
ATG16L2, PSMA3-AS1, IFT122, USP3, CCL5, ETV2, SSUH2, AC145207.7, POLDIP2, SLC9A8, SLC25A25, CDK17, ENSG00000227028, ENSG00000276470, EIF3E, MSGN1, FOXO1, PPP1R9B, CHKA, TPRA1, HS1BP3-IT1, FPR1, GPAT3, SOX2-OT, TOR4A,
SH3BP5L, RMI2, KDM3A, SCNN1A, GATM, RNU7-160P, PPM1M, FASTKD1, TRBV20-1, CASC3, NSA2, CPSF2, IFNGR1, CCND1, UBE2F, LAPTM4B, BICRA, SMG7-AS1, ENSG00000252200, AC090229.1, AC116025.2, BKGD, LINC00616, ADAM28, SLC38A4-AS1,
CDK19, GPR171, GPRC5C, G3BP1P1, MAPK1, ADAM29, ENSG00000261054, PUSL1, CMC2, RNU1-6P, RN7SKP92, OSBPL6, COX20, RNU5E-6P, CCDC88A, LYVE1, STEEP1, CFAP97P1, NOP10, DEPDC5, SLC9B1, PPP2CB, MASTL, SLCO2A1, ZNF282,
RNU6-316P, AC133919.2, AZGP1, SLC22A10, MARCHF4, SPRED1, AF213884.3, PDGFRB, ATAD3B, ENSG00000260782, ENSG00000277602, ENSG00000259235, RPL26L1, SNHG5, MAGI2-AS3, LINC00485, ENSG00000276141, UQCRH, FAM222A, ZFP36L1, PRM3, CETN3-AS1, PXYLP1, REV3L, PSIP1
